Compounds and their targets, DGIdb
Organism: Homo sapiens

NEUROPROTECTIVE AGENT: NFE2L2 (NCI); BAX (NCI)
OMAVELOXOLONE: NFE2L2 (activator; ChEMBL, GuideToPharmacology); GABPA (TTD)
ML385: NFE2L2 (inhibitor; GuideToPharmacology)
DYRENE: NFKB1 (DTC)
(S)-MEXILETINE: NFKB1 (DTC); CYP1A2 (DTC)
TAMARIXETIN: NFKB1 (DTC); NFKB2 (DTC); RELA (DTC)
KAEMPFERIDE: NFKB1 (DTC); RELA (DTC); NFKB2 (DTC)
PG-490-88: NFKB1 (TdgClinicalTrial); NFKB2 (TdgClinicalTrial)
NF-KAPPAB DECOY: NFKB1 (TdgClinicalTrial); NFKB2 (TdgClinicalTrial)
ISORHAMNETIN: NFKB2 (DTC); RELA (DTC); NFKB1 (DTC)
CHRYSOERIOL: NFKB2 (DTC); RELA (DTC); NFKB1 (DTC)
DIOSMETIN: NFKB2 (DTC); RELA (DTC); NFKB1 (DTC)
6-METHOXYCOMAPARVIN: NFKBIA (DTC); IKBKB (DTC)
6-METHOXYCOMAPARVIN 5-METHYL ETHER: NFKBIA (DTC); IKBKB (DTC)
ABT-110: NGF (TTD)
NsG-0202: NGF (TTD)
CXB-909: NGF (TTD)
CERE-110: NGF (TTD, TdgClinicalTrial)
PG110: NGF (TdgClinicalTrial)
PG-110: NGF (inhibitor; ChEMBL)
FULRANUMAB: NGF (inhibitor; ChEMBL); NGFR (TTD)
FASINUMAB: NGF (inhibitor; ChEMBL, TTD)
MEDI-578: NGF (inhibitor; ChEMBL, TTD)
TANEZUMAB: NGF (inhibitor; ChEMBL, TTD, TdgClinicalTrial)
NEUROTROPHIN-4: NGFR (GuideToPharmacology)
NGF: NGFR (GuideToPharmacology)
SPI-205: NGFR (TTD)
LM11A-31: NGFR (TTD)
CXB909: NGFR (TdgClinicalTrial); NTRK1 (TdgClinicalTrial)
MURAMYL DIPEPTIDE: NLRP1 (agonist; GuideToPharmacology); NOD2 (agonist; GuideToPharmacology)
ALAPROCLATE HYDROCHLORIDE: NLRP3 (DTC)
SJ000290236: NLRP3 (DTC)
DAPANSUTRILE: NLRP3 (inhibitor; ChEMBL, GuideToPharmacology, TTD)
SELNOFLAST: NLRP3 (inhibitor; GuideToPharmacology)
MCC950: NLRP3 (inhibitor; GuideToPharmacology)
CY-09: NLRP3 (inhibitor; GuideToPharmacology)
CP-424,174: NLRP3 (inhibitor; GuideToPharmacology)
NT-0796: NLRP3 (inhibitor; GuideToPharmacology)
EMLENOFLAST: NLRP3 (inhibitor; GuideToPharmacology)
NDT-19795: NLRP3 (inhibitor; GuideToPharmacology)
